Gene set: golgi organization
Species: Homo sapiens
Database: Harmonizome dataset GO Biological Process Annotations 2015
Description: A process that is carried out at the cellular level which results in the assembly, arrangement of constituent parts, or disassembly of the Golgi apparatus. (Gene Ontology, GO_0007030)
Link: http://amigo.geneontology.org/amigo/term/GO:0007030
Set type: biological process

Genes (76):
ARFGEF1, ARHGAP21, ARL1, ATL2, ATL3, ATP8B1, ATP8B2, ATP8B3, ATP8B4, BCAS3, BHLHA15, BLZF1, CDC42, CIT, COG1, COG2, COG3, COG4, CTBP1, CUL7, DYM, DYNC2H1, FBXW8, GAK, GBF1,
GCC2, GOLGA5, GOLGB1, GOLPH3, GOLPH3L, GORASP1, HACE1, HIKESHI, HTT, KIFC3, LMAN1, MAP2K1, MYO18A, NPLOC4, NSFL1C, OBSL1, OPTN, PDCD10, PLEKHM2, PLK3, PRKD1, RAB1A, RAB29, RAB2A, RAB30,
RAB43, SEC23IP, SPTBN5, STK25, STX16, STX17, STX5, STX6, SURF4, SYNE1, TBC1D20, TJAP1, TMED10, TMED2, TMED5, TMED9, UBXN2A, UBXN2B, USP6NL, VAMP4, VCPIP1, VMP1, VRK1, VTI1A, YWHAZ,
ZW10
